posterior migratory muscle precursor stream
Danio rerio, ZFIN single-gene phenotypes, by affected structure or process

Migratory muscle precursor stream that originates from the ventral regions of somites 5-7 that migrates posterior to the pectoral fin bud.  Migratory muscle precursors from this stream form the posterior hypaxial muscle.

Identifier: ZFA:0005925
Parent terms: is a migratory muscle precursor stream
Aspect: zebrafish anatomy

Genes whose perturbation gives this phenotype (1):
- aldh1a2 (aldehyde dehydrogenase 1 family, member A2): (hypoplastic) aldh1a2<i26/i26>; cz3327Tg; oz5Tg ZDB-PUB-190427-4
